GO term: positive regulation of epithelial cell migration
Species: Rattus norvegicus
Database: Gene Ontology annotations
Description: Any process that activates or increases the frequency, rate or extent of epithelial cell migration.
Identifier: GO:0010634
Parent terms: is a regulation of epithelial cell migration; is a positive regulation of cell migration
Regulates: positively regulates epithelial cell migration
Child terms with annotated genes: positive regulation of keratinocyte migration (14)
Aspect: biological process
Evidence codes: IBA biological aspect of ancestor; IDA direct assay; IEA electronic annotation; IMP mutant phenotype; ISO sequence orthology; ISS sequence or structural similarity

Genes annotated directly (22):
- Aqp1 (aquaporin 1): involved in, IMP PMID:19539607
- Ccr6 (C-C motif chemokine receptor 6): involved in, IDA PMID:19233848
- Ctsh (cathepsin H): involved in, ISS; IEA; ISO
- Dock5 (dedicator of cytokinesis 5): involved in, IEA; ISO
- Epb41l5 (erythrocyte membrane protein band 4.1 like 5): acts upstream of or within, ISO
- Fgf10 (fibroblast growth factor 10): acts upstream of or within, ISO | involved in, IEA; ISO
- Itga2 (integrin subunit alpha 2): involved in, IMP PMID:19394307
- Itga3 (integrin subunit alpha 3): involved in, IMP PMID:20470260
- Jun (Jun proto-oncogene, AP-1 transcription factor subunit): acts upstream of or within, ISO
- Plcg1 (phospholipase C, gamma 1): involved in, IMP PMID:16973916; IBA; ISO
- Plcg2 (phospholipase C, gamma 2): involved in, IBA
- Ppm1f (protein phosphatase, Mg2+/Mn2+ dependent, 1F): involved in, ISS; IEA; ISO
- Prkce (protein kinase C, epsilon): involved in, ISS; ISO
- Rab11a (RAB11a, member RAS oncogene family): involved in, IEA; ISO
- Rreb1 (ras responsive element binding protein 1): involved in, IEA; ISO
- Sdc2 (syndecan 2): involved in, IMP PMID:19394307
- Sox9 (SRY-box transcription factor 9): acts upstream of or within, ISO | involved in, ISS; IEA; ISO
- Tac1 (tachykinin, precursor 1): involved in, IDA PMID:17435548
- Tacr1 (tachykinin receptor 1): involved in, IMP PMID:17435548
- Tgfb2 (transforming growth factor, beta 2): involved in, ISS; ISO
- Tgfbr2 (transforming growth factor, beta receptor 2): acts upstream of or within, ISO
- Vim (vimentin): involved in, ISS; ISO

Genes annotated directly: involved in, ISO (22):
- Patj (PATJ, crumbs cell polarity complex component)
- Rab25 (RAB25, member RAS oncogene family)
- Dock1 (dedicator of cyto-kinesis 1)
- Pfn1 (profilin 1)
- Rtn4 (reticulon 4)
- Bmpr2 (bone morphogenetic protein receptor type 2)
- Gab2 (GRB2-associated binding protein 2)
- Ptk2 (protein tyrosine kinase 2)
- Insl3 (insulin-like 3)
- Enpp2 (ectonucleotide pyrophosphatase/phosphodiesterase 2)
- Vil1 (villin 1)
- Src (SRC proto-oncogene, non-receptor tyrosine kinase)
- Capn7 (calpain 7)
- Clasp1 (cytoplasmic linker associated protein 1)
- Mir222 (microRNA 222)
- Ifng (interferon gamma)
- Hif1a (hypoxia inducible factor 1 subunit alpha)
- Mir221 (microRNA 221)
- Clasp2 (cytoplasmic linker associated protein 2)
- Hdac6 (histone deacetylase 6)
- Scrib (scribble planar cell polarity protein)
- Glipr2 (GLI pathogenesis-related 2)

Further genes annotated to more specific terms (13):
AABR07031491.2, Adam9, Arf6, Epb41l4b, Fgf7, Has2, Hbegf, Iqsec1, Map4k4, Mapre2, Mmp9, Mtor, Serpine1
